# late endosome (GO:0005770)

Organism: Saccharomyces cerevisiae
Source: YeastEnrichr library GO Cellular Component 2018
Set type: genes annotated to a Gene Ontology cellular component

Genes (40):
VTI1, CDC50, VPS21, VPS24, MSB3, YPT52, NHX1, GTR2, VPS36, SEC7, MRL1, GTR1, TUL1, VPS41, GAP1, VPS1, MEH1, VPS8, DID4, SMF2, CCZ1, BTN2, BOS1, VPS35, ALY1,
VPS55, DID2, VPS15, TDA3, STV1, YPT53, AST1, VTA1, YPT7, LTV1, HRD1, SLM4, ALY2, ATX2, PIB1
